Snapc2 (small nuclear RNA activating complex, polypeptide 2)
Mus musculus, RegNetwork

Targets (21):
- Bdp1 (B double prime 1, subunit of RNA polymerase III transcription initiation factor IIIB)
- Brf2 (BRF2, RNA polymerase III transcription initiation factor 50kDa subunit)
- Lzts1 (leucine zipper, putative tumor suppressor 1)
- Polr1c (polymerase (RNA) I polypeptide C)
- Polr2e (polymerase (RNA) II (DNA directed) polypeptide E)
- Polr2f (polymerase (RNA) II (DNA directed) polypeptide F)
- Polr2h (polymerase (RNA) II (DNA directed) polypeptide H)
- Polr2k (polymerase (RNA) II (DNA directed) polypeptide K)
- Polr2l (polymerase (RNA) II (DNA directed) polypeptide L)
- Polr3a (polymerase (RNA) III (DNA directed) polypeptide A)
- Polr3b (polymerase (RNA) III (DNA directed) polypeptide B)
- Polr3d (polymerase (RNA) III (DNA directed) polypeptide D)
- Polr3e (polymerase (RNA) III (DNA directed) polypeptide E)
- Polr3f (polymerase (RNA) III (DNA directed) polypeptide F)
- Polr3g (polymerase (RNA) III (DNA directed) polypeptide G)
- Polr3h (polymerase (RNA) III (DNA directed) polypeptide H)
- Polr3k (polymerase (RNA) III (DNA directed) polypeptide K)
- Snapc1 (small nuclear RNA activating complex, polypeptide 1)
- Snapc3 (small nuclear RNA activating complex, polypeptide 3)
- Tbp (TATA box binding protein)
- Zfp143 (zinc finger protein 143)
